RPS6
Homo sapiens, miEAA, miRTarBase mature

microRNAs (29):
- hsa-let-7d-5p
- hsa-miR-1224-3p
- hsa-miR-125a-3p
- hsa-miR-1260b
- hsa-miR-15b-5p
- hsa-miR-16-5p
- hsa-miR-182-3p
- hsa-miR-212-5p
- hsa-miR-3187-3p
- hsa-miR-3190-5p
- hsa-miR-378a-5p
- hsa-miR-3934-5p
- hsa-miR-4286
- hsa-miR-4312
- hsa-miR-4529-5p
- hsa-miR-4757-5p
- hsa-miR-544a
- hsa-miR-640
- hsa-miR-652-3p
- hsa-miR-6744-3p
- hsa-miR-6747-3p
- hsa-miR-6765-3p
- hsa-miR-6778-3p
- hsa-miR-6790-3p
- hsa-miR-6821-3p
- hsa-miR-6878-3p
- hsa-miR-744-5p
- hsa-miR-764
- hsa-miR-99a-5p
